Organism: Rattus norvegicus
Source: Rat Genome Database disease ontology annotations
Evidence codes: ISO sequence orthology; ISS sequence or structural similarity

Genes annotated directly (3):
- Zbtb18 (zinc finger and BTB domain containing 18): ISO from ClinVar PMID:25741868
- Rnf167 (ring finger protein 167): ISO from ClinVar
- Slc22a5 (solute carrier family 22 member 5): ISO from OMIM; ISO from ClinVar PMID:10051646; ISO PMID:12408185; 2 more

Disease: systemic primary carnitine deficiency disease
An amino acid metabolic disorder that involves defective proteins called carnitine transporters, which bring carnitine into cells and prevent its escape from the body preventing the body cannot utilize fats for energy.
Identifier: DOID:14365
Synonyms: carnitine transporter deficiency; carnitine transporter, plasma-membrane, deficiency of; Carnitine uptake defect; Carnitine Uptake Deficiency; CDSP; CUD
Parent terms: is a cardiomyopathy; is a muscular disease; is a Hyperammonemia; is a amino acid metabolic disorder
